# Congenital Atresia Of Extrahepatic Bile Duct

Organism: Homo sapiens
Source: Harmonizome dataset DisGeNET Gene-Disease Associations
Set type: disease
Association: gene-disease associations curated from genetic association studies
Measurement: genetic association by data aggregation from genome-wide association and other genetic association studies

Genes (156):
ENPP2, FGF21, IRF5, GLI2, CXCL8, VEGFA, ANGPT1, IL4, ABCB11, HMGB1, TEK, VIM, IL6, SMAD3, HNF1B, NODAL, ALB, STAT3, CD14, IFI27, DCTN6, LOC102724197, KRT19, USF2, SHH,
INVS, CX3CR1, CHP1, TNFSF10, PDGFA, DNMT1, ADIPOQ, GPT, ABCB4, EPCAM, NR0B2, TGFB1, TIMP1, RHOV, TLR3, MAPK3, PPM1K, LOXL2, HES1, SPRY2, JAG1, TLR2, ARF6, CD163, HGF,
ITGB2, IVNS1ABP, CREB1, ARID3B, IL10, HSP90AA1, SLC26A6, TICAM2, LMLN, NOC2L, TNFRSF12A, STX3, GATA6, IL32, SPINT1, MIF, CYBB, IRF7, F2, CYP7A1, TMED7-TICAM2, GGT1, CCN2, ADD3, IGF1,
GSTA1, CXCL10, CD68, ANXA2, KRT7, MMP2, GGTLC1, HSPA4, FOXP3, DNMT3B, PROM1, MBD1, SERPINA1, DNMT3A, TGFB2, HGFAC, ANGPT2, CFC1, ITGB5, PDCD1LG2, TMED7, CXCR2, IFNG, ZNRD2, RDX,
EGF, PTPN11, PCK1, IGFBP1, CCL20, LGALS3BP, FOXA2, HAMP, EPAS1, CCL2, ITGB8, CD274, IGFBP3, MBD4, GGTLC3, GPC1, FCGR3A, ONECUT1, SRL, IL33, ITGAL, EGFR, HIF1A, FOXA3, ICAM1,
PSMD9, FCGR3B, TLR8, MAPK1, MMP7, LONP1, RRAS, TLR7, IL18, GHR, CTNNB1, SOX9, FGFR4, LAMC2, STAT1, CDKN1B, TNF, SPP1, EPHB2, EFEMP1, SMG1, CX3CL1, FGF19, IL13, MTG1,
HLA-A, CASP1, XPNPEP1, STAT6, NCAM1, NOTCH2

Link: https://www.disgenet.org/browser/0/1/0/C4520983
